# abnormality of central motor function

Organism: Homo sapiens
Source: Harmonizome dataset GWASdb SNP-Phenotype Associations
Set type: phenotype
Association: gene-phenotype associations by manual GWAS curation
Measurement: genetic association by data aggregation from genome-wide association and other genetic association studies

An anomaly of the control or production of movement in the central nervous system. (Human Phenotype Ontology, HP_0011442)

Genes (762):
CRHR1, SNCA, LRRK2, SPPL2C, NSF, EEF1DP3, MAPT, KANSL1, MAPT-AS1, HIP1R, PM20D1, WNT3, SPPL3, CCDC62, PLEKHM1, SLC41A1, STH, DGKQ, TMEM175, NUCKS1, SLC2A13, TPTE2, RIT2, HLA-DRA, CTIF,
MCCC1, FAM47E, BST1, STK39, CDH8, GAK, ADAMTSL1, ITGA8, CTNNA3, SLC45A3, RREB1, RIMS2, PXDNL, GRIN2A, CPNE3, PIP4P2, DNAJC1, SREBF1, KCNU1, CYP17A1-AS1, MTUS1, WWP1, MMRN1, LOC440040, CCDC82,
LOC100287944, TMC3, TYW1B, UNC13C, BORCS7-ASMT, PRKG1, PRSS53, EPB41L4B, LAMP3, AXIN1, SAXO1, SH3GL2, IL33, ADAM12, COL13A1, DSCAM, RAI1, CNNM2, NDUFAF2, SIRPG, MIR99AHG, ARHGAP44, ZNF618, SLX9, CNKSR3,
PAK1, MDGA2, BORCS7, PDE8B, GLIS3, ABCG1, KBTBD11, GRAMD2B, TECRL, DAB2, ARL15, PTK2, DCUN1D1, CNTN1, CCSER1, CSMD1, STAP1, NR3C1, LOC285423, PRELID3B, ZNF385B, OTOG, NMT2, DPYSL3, MGAT4C,
GATAD2B, UNC13B, MARCHF1, SAR1A, IGSF5, MICAL2, DCDC2C, ITGAL, USP36, CHN2, GPM6B, PRF1, BTNL2, HCN1, FRAS1, COX7B2, DSG3, SLC39A1, CLRN3, ULK2, SPSB1, C9, LOC339622, PPM1L, CAST,
SNX10, EPB41L2, CTXN3, PRDM15, DENND4B, LOC343052, ODAPH, NBEA, FLJ45872, TOM1L2, ASTN2, TIAL1, COLGALT2, MYO3A, ERC2, LRP1B, EIF4EBP2, HAAO, RBMS3, DLG2, CASC15, HLA-DRB1, LRRC61, SEMA5A, EHMT2,
ETV6, SCN2A, ATF6, LOC339685, FOXK2, CENPC, TNPO2, RNF114, ABCC9, AAK1, CTC1, LOC400794, CCDC158, DRG2, TCF12, MEGF10, PRRG4, ADAMTS14, CRACR2A, DNM1, MBP, ZNF615, F13A1, CDH11, BTK,
SPOCK1, TRPM3, AGAP1, MECOM, KREMEN1, CSTL1, TTLL5, ZFP41, ABCA13, TRDN, REC114, CUL2, MED12L, TBC1D1, KLHL7, TGM7, NTNG1, PHACTR2, CDH6, MYO1E, SEMA6D, RNF145, TFB1M, LOC145783, OR2L13,
CREM, CADPS2, ATXN7L1, KIF18B, NCAM2, CDH23, TENM4, POLQ, KIFBP, CMIP, PAG1, PRTFDC1, KLHL7-DT, ERMP1, COL4A1, TSBP1, INS-IGF2, SUSD3, RBFOX1, IL5RA, PRDM2, NEGR1, GPNMB, SCARB2, LYN,
LMBR1, FAM194C, TSPAN11, XIRP2, PRKCE, WDHD1, MAMLD1, UHRF2, MYO15A, BMPER, ZNF423, KDM2B, KCNH1, GPR156, ACTG1, MGAT5, TRAPPC9, ITSN2, CYB5R5, CFAP95, SGCZ, NAV2, PRH1-PRR4, ACTR3B, CD200,
ROBO2, COL2A1, CCNYL2, LOC100129620, MYOF, GID4, ARHGAP24, SLC17A6, PLCB4, SUN3, FBLN1, ITGA6, PTPRR, LRRC7, CNTLN, SCNN1A, LARP1B, PLXNC1, HUNK, ATP2B4, PARD3, SLCO3A1, CNTNAP5, SPPL2B, PTPRT,
WWOX, SAMD4A, VIT, MVB12B, PLCG2, PPP1R12B, CCNY, ATP8A2, ADCK1, SORCS3, TRIM2, SETD1A, TNFRSF10A, GALNT3, ELAVL2, SYT17, PSORS1C1, BANK1, DNAH11, EIF4A3, SENP7, PARP8, WDR31, PLA2G6, ANK2,
CEMIP2, CAMK1D, TP53BP1, CNTNAP2, FHIT, LOC146513, CALN1, GAS2, SLC24A2, DLGAP1, GSG1L, GALNTL6, ADAMTS6, FOXN3, ARAF, RBFOX3, LAMP1, TRIO, PRKAA1, LTBP1, TMPRSS6, MAP3K20, JARID2, TBPL2, LDLRAD4,
CDH13, MTERF3, RAI14, TRIML2, FRMD5, FTCDNL1, SLIRP, TENM1, SCAMP5, HS3ST3B1, GNA12, WNT2B, ACTN4, NELL1, GPR68, VPS8, EYS, SH3RF1, IMPG2, GABRG3, RETREG3, HLCS, FAM167A, CCDC85A, NPAS3,
IL36R, SLC25A48, RAB29, GMPS, PCSK5, LOC100507175, RIC1, HNF4A, SPATA2, NFIA, HMCES, IFRD1, MAPRE2, BAG6, PPIP5K1, ABHD16A, ATP8A1, MACC1, MACROD2, GRM8, GABBR2, ZC3H3, FAM171A2, PCGF3, UBASH3B,
GCH1, VWA5A, TRIM15, OTUB2, PTPRD, KMT5C, GBP6, FGD6, DIPK1A, ANKRD26, IRAG2, FRMD4A, IKBKE, CDKL5, CPNE4, GLRX, LEKR1, OGT, RUFY3, EYA2, GSDME, THRB, ZNF792, PRRC2A, NCSTN,
POU6F2, CACNA1A, AKAP13, PDSS2, ZFHX3, TACC2, SLC35E3, NEDD4, TMEM108, SLC24A3, TNPO3, CDC37, ZNF141, MBD5, TBX1, TRIQK, USP9X, CECR2, MYO3B, IGF2, MAPK8IP3, LOC253573, CRMP1, LGMN, FGF12,
NTF3, DRC3, HUS1, RNF150, CAPRIN2, DCP1B, CAMTA1, MAPDA, TMEM255A, ZC3HAV1, GALNT18, PDIA3, APBB2, SMAD5, ZSCAN29, PASD1, MRAS, MFAP1, NAALAD2, IL1RAPL1, LOC284395, ZHX2, RAB3C, ABRAXAS2, LRRC4C,
PRKN, MRPS10, PUS10, ERG, PARL, TNMD, LINC00320, GRM7, CPEB1, RPTOR, RBP3, NF1, TACR1, MKS1, OR9G4, PDXK, EWSR1, MED13, PKD1L2, ARHGAP10, CRAMP1, OSBP2, CMTM8, NME9, CACNA1C,
GCNT2, PHACTR1, KCNN3, NRXN1, TULP3, DMD, GPC6, CD1E, CARD6, LOC284865, SLC38A1, ZFR2, DEFB125, ERBB4, TENM2, CEMIP, ASNS, SSBP3, RAB11FIP4, TRPS1, NLRP11, HOMER1, USP10, EFNA5, MIB1,
FYN, CTNS, C21orf91, ARK2N, MTARC1, BEST3, PLA2G1B, RB1CC1, HHIPL1, SLC9A8, CLNK, SLC16A12, ACVR2A, SH3KBP1, IL1B, TRHDE, PAX5, EFL1, AGBL1, DNER, GNG7, CLRN1-AS1, GUCY1A2, MAML2, MAP4,
UST, CNGB1, DDX24, KCNIP1, DLEU7, PARP15, FSTL5, REPS1, TMEM35A, ANKFY1, GPC3, NR1H4, SPTBN1, PIGG, RAB31, RAMP3, KIF6, FH, SMOC1, STARD13, TMEM185A, NSUN3, JPT2, STK32B, KIF26A,
ABCA3, MCF2L2, MLLT1, FGD4, OPRM1, LONP2, TMEM163, RBMS1, RAB37, FGF13, NAPB, ANKS1A, IGHMBP2, BRSK1, LOC150935, PDE9A, MAP3K21, FCER1A, PCDH15, BTRC, DAB1, ACTR3, NAV3, HLA-DOA, LMF2,
CYRIA, TSNARE1, IFT140, CLSTN2, FAM133A, WDR7, ZNF879, PBX1, KCNJ16, AP3B2, SHROOM4, EOLA1, MYO18B, VAV3, AOX2P, COL28A1, E2F7, AP3B1, SREBF2, GADD45A, KCNQ5, ATRNL1, PDE6C, EPDR1, GLIS1,
TYMSOS, CNTN5, YIPF5, ARSB, TANK, MYOM1, FAM124B, ABCA11P, FRMPD4, MATR3, COL6A3, LINGO2, TSHZ2, EGFEM1P, DDX18, MTMR6, AMBRA1, ZNF804B, PDCD1LG2, GRIA4, ORC4, ARB2A, KLHL3, BEX4, NAA16,
LOC100131347, ATP10B, PTCD3, DIAPH2, KCNC4, SOX5, CNTNAP4, COL19A1, KCNJ6, CYFIP1, TMEM132D, SLC7A11, SCUBE2, BICRA, EPHA4, HUS1B, TYMS, CYTH4, PRKCA, PALM2AKAP2, MYOM3, PRKAR2B, SAFB, SURF6, PTCHD1-AS,
LOC100128554, RAP1GAP2, GRB10, CD9, ENAH, FFAR4, KCNMB3, HELQ, CHRM2, FMR1NB, KDM4A, SGMS1, NDUFB11, PRDM16, NCKAP5, KCNAB1, ITGB3, FHOD3, KIAA1958, GDPD5, GPR75-ASB3, ANO1, ILDR1, GPC4, DNAAF4,
TVP23C, SLC22A3, KCNK13, GSDMD, ABCC11, ATP2C2, POLA1, VOPP1, CPAP, UNC5C, SULT1E1, CCDC86, NLGN1, CAPN13, NPLOC4, CLIP4, TLE2, EXOC2, CD1A, FGD5, PDE10A, SLC15A1, ZC3H12C, C7orf57, MLLT3,
CPE, NCOA3, PPP6R1, HJURP, TNRC6B, UCHL5, CDC42BPA, ITGA4, LPAL2, SLC8A3, OSBPL10, NKAIN3, DYTN, ADAMTS12, KSR2, ZBED11, EFR3B, GPCPD1, VAV2, OVCH1, MAP3K8, ARHGEF10, PHLDB2, AHI1-DT, TMTC2,
OR11H6, C14orf132, HS6ST2, DSCAML1, TMEM92, POLR1A, BPIFB4, FBXO15, KAT2B, ARHGAP33, MXRA5, DNAI7, TRIP12, GRIA3, GALM, TOX, BIRC6, PTPN2, JKAMP, POU2F3, B4GALT6, CEP112, MEP1B, KLF12, CNST,
LPP, CGNL1, SLC66A2, SCHIP1, GREB1L, EDA, PPM1H, RPIA, CLMB, MAP3K15, KDM4C, CHN1

Link: http://jjwanglab.org/gwasdb/gwasdb2/gwasdb2/go_trait/HP:0011442
